Organism: Mus musculus
Source: MSigDB 2026.2.Mm, Mammalian Phenotype Ontology

Members (91):
- Adgrv1 (adhesion G protein-coupled receptor V1)
- Ap3d1 (adaptor-related protein complex 3, delta 1 subunit)
- Apoe (apolipoprotein E)
- Arsa (arylsulfatase A)
- Atp2b2 (ATPase, Ca++ transporting, plasma membrane 2)
- Atp8a2 (ATPase, aminophospholipid transporter-like, class I, type 8A, member 2)
- Atp8b1 (ATPase, class I, type 8B, member 1)
- Bdnf (brain derived neurotrophic factor)
- Cacna1d (calcium channel, voltage-dependent, L type, alpha 1D subunit)
- Casp3 (caspase 3)
- Cdh23 (cadherin related 23 (otocadherin))
- Clic5 (chloride intracellular channel 5)
- Clrn1 (clarin 1)
- Ctsd (cathepsin D)
- Cys1 (cystin 1)
- Egr2 (early growth response 2)
- Elmod1 (ELMO/CED-12 domain containing 1)
- Erbb2 (erb-b2 receptor tyrosine kinase 2)
- Espn (espin)
- Eya1 (EYA transcriptional coactivator and phosphatase 1)
- Fbxo2 (F-box protein 2)
- Fgf3 (fibroblast growth factor 3)
- Gabra5 (gamma-aminobutyric acid type A receptor subunit alpha 5)
- Gabrb2 (gamma-aminobutyric acid type A receptor subunit beta 2)
- Gabrb3 (GABRB3, gamma-aminobutyric acid type A receptor subunit beta 3)
- Gbx2 (gastrulation brain homeobox 2)
- Gfi1 (growth factor independent 1 transcription repressor)
- Gpx1 (glutathione peroxidase 1)
- Grxcr1 (glutaredoxin, cysteine rich 1)
- Hoxa1 (homeobox A1)
- Hpn (hepsin)
- Hr (Hr, lysine demethylase and nuclear receptor corepressor)
- Ids (iduronate 2-sulfatase)
- Idua (iduronidase, alpha-L)
- Igf1 (insulin-like growth factor 1)
- Kcne1 (potassium voltage-gated channel, Isk-related subfamily, member 1)
- Kcnj10 (potassium inwardly-rectifying channel, subfamily J, member 10)
- Kcnq1 (potassium voltage-gated channel, subfamily Q, member 1)
- Kit (Kit proto-oncogene receptor tyrosine kinase)
- Ldhb (lactate dehydrogenase B)
- Lhfpl5 (lipoma HMGIC fusion partner-like 5)
- Loxhd1 (lipoxygenase homology domains 1)
- Man2b1 (mannosidase 2, alpha B1)
- Marveld2 (MARVEL (membrane-associating) domain containing 2)
- Mcoln3 (mucolipin 3)
- Mif (macrophage migration inhibitory factor (glycosylation-inhibiting factor))
- Mpv17 (MpV17 mitochondrial inner membrane protein)
- Myo15a (myosin XVA)
- Myo6 (myosin VI)
- Myo7a (myosin VIIA)
- Ndp (Norrie disease (pseudoglioma) (human))
- Nfkb1 (nuclear factor of kappa light polypeptide gene enhancer in B cells 1, p105)
- Ngfr (nerve growth factor receptor (TNFR superfamily, member 16))
- Ntf3 (neurotrophin 3)
- Ntrk2 (neurotrophic tyrosine kinase, receptor, type 2)
- Ntrk3 (neurotrophic tyrosine kinase, receptor, type 3)
- Pax2 (paired box 2)
- Pcdh15 (protocadherin 15)
- Phex (phosphate regulating endopeptidase homolog, X-linked)
- Pjvk (pejvakin)
- Polg (polymerase (DNA directed), gamma)
- Pou4f1 (POU domain, class 4, transcription factor 1)
- Pou4f3 (POU domain, class 4, transcription factor 3)
- Prps1 (phosphoribosyl pyrophosphate synthetase 1)
- Rgn (regucalcin)
- S1pr2 (sphingosine-1-phosphate receptor 2)
- Scarb2 (scavenger receptor class B, member 2)
- Slc12a6 (solute carrier family 12, member 6)
- Slc12a7 (solute carrier family 12, member 7)
- Slc17a8 (solute carrier family 17 (sodium-dependent inorganic phosphate cotransporter), member 8)
- Slc26a4 (solute carrier family 26, member 4)
- Slc26a5 (solute carrier family 26, member 5)
- Slc44a2 (solute carrier family 44, member 2)
- Slc4a7 (solute carrier family 4, sodium bicarbonate cotransporter, member 7)
- Slc7a8 (solute carrier family 7 (cationic amino acid transporter, y+ system), member 8)
- Slc9a1 (solute carrier family 9 (sodium/hydrogen exchanger), member 1)
- Slitrk6 (SLIT and NTRK-like family, member 6)
- Sod1 (superoxide dismutase 1, soluble)
- Srrm4 (serine/arginine repetitive matrix 4)
- Synj2 (synaptojanin 2)
- Tbx1 (T-box 1)
- Tfap2a (transcription factor AP-2, alpha)
- Tgfb2 (transforming growth factor, beta 2)
- Tmc1 (transmembrane channel-like gene family 1)
- Tmie (transmembrane inner ear)
- Tmprss3 (transmembrane protease, serine 3)
- Tmtc4 (transmembrane and tetratricopeptide repeat containing 4)
- Tomt (transmembrane O-methyltransferase)
- Tub (TUB bipartite transcription factor)
- Ush1c (USH1 protein network component harmonin)
- Usp53 (ubiquitin specific peptidase 53)

Gene list: MP_ABNORMAL_COCHLEAR_GANGLION_MORPHOLOGY
any structural anomaly of the group of nerve cell bodies that conveys auditory sensation from the organ of Corti to the hindbrain and resides on the cochlear part of the vestibulocochlear nerve (eighth cranial nerve)
Exact source: MP:0002855
